Organism: Homo sapiens
Source: Enrichr library Rummagene signatures
Set type: gene sets mined from supplementary tables of open-access papers
Resource: https://rummagene.com/

Labelled up (32):
SCCPDH, SLC26A11, OSBPL5, SASH1, NFKBIE, TMEM160, STRIP1, TMEM242, PROX1, PROB1, RNF213, TNFRSF13C, BDH2, LAMA2, ABHD14A, GEMIN7, SOAT1, ADAT2, HM13, UROS, SFMBT2, ACY3, TMEM128, NELFB, SRPRB,
TAPBP, NUAK2, PARP14, PSME1, SP110, DTX3L, CPOX

Gene list: PMC7046734-41467 2020 14931 MOESM4 ESM.xlsx-STR-specific up-regulated-Gene Symbol
Study: PMC7046734
